# NF-kappaB p50/p65 complex

Organism: Macaca mulatta
Source: Gene Ontology annotations
Aspect: cellular component
Evidence codes: IBA biological aspect of ancestor; IEA electronic annotation

A heterodimer of NF-kappa B p50 and p65 subunits.

Genes annotated directly (2):
- RELA (RELA proto-oncogene, NF-kB subunit): part of, IBA; IEA
- NFKB1 (nuclear factor kappa B subunit 1): part of, IBA; IEA

Identifier: GO:0035525
Synonyms: NF-kappa B1/p65 complex; NF-kappa B1/RelA complex; NF-kappa p50/RelA complex
Parent terms: is a NF-kappaB complex
